microRNA set: GO0006700 c21 steroid hormone biosynthetic process
Species: Homo sapiens
Database: miEAA, miRWalk GO mature

microRNAs (16):
hsa-miR-503-5p hsa-miR-26b-5p hsa-miR-16-5p hsa-miR-103a-3p hsa-miR-1226-3p hsa-miR-32-5p hsa-miR-30c-5p hsa-miR-155-5p hsa-miR-140-5p hsa-miR-192-5p hsa-miR-34a-5p hsa-miR-215-5p hsa-miR-335-5p hsa-miR-92a-3p hsa-miR-186-5p hsa-miR-342-5p
